Organism: Caenorhabditis elegans
Source: WormEnrichr library GO Biological Process AutoRIF Predicted zscore
Set type: genes predicted for the term from their co-expression with genes already linked to it

Genes (200):
acds-10, ace-2, acs-17, act-5, acy-3, adt-2, aldo-1, ampd-1, aqp-7, arrd-14, asb-2, atf-4, B0303.11, bar-1, bas-1, C14A4.12, C18B2.3, C18B2.5, C18D11.1, C18E9.9, C23H3.2, C26B9.5, C30F12.5, C33D9.3, cah-3,
cah-4, camt-1, catp-7, ccch-1, ceh-18, cest-26, clec-72, clh-1, clik-3, col-166, cor-1, cpna-1, cpz-2, ctl-2, D2092.4, daf-22, deb-1, dhp-1, dhs-28, dlk-1, dnbp-1, dsc-4, dur-1, egl-15, egl-44,
egl-8, ets-4, exc-15, F09B12.3, F13D11.4, F16F9.4, F20D6.11, F22E12.1, F32B5.6, F35B12.9, F40A3.6, F40F8.4, F41C3.2, F45D3.2, F45D3.3, F46G10.2, F47G3.1, F49E2.2, F53B3.6, F55A11.6, F56F10.1, faxc-2, fbxl-4, fozi-1, gas-1,
gei-1, glt-1, got-1.2, gpd-2, gpd-3, gpx-2, gst-36, gst-6, gyg-1, H18N23.2, H43E16.1, haf-4, hif-1, hir-1, hlh-11, idhg-2, ifb-2, ifbp-1, ifd-1, ifo-1, itx-1, jun-1, K03A11.5, K11D9.3, kcc-2,
kin-1, kin-2, kin-29, klf-1, klp-4, lec-1, lec-3, lev-11, lfe-2, lim-9, madf-9, maph-1.1, math-26, mbl-1, mca-2, mct-4, mdl-1, meic-1, mfsc-1, mlc-1, mmad-1, mrp-1, msi-1, mxl-3, myrf-1,
ncr-1, ncs-2, ncx-1, ncx-2, nep-2, nep-22, nhl-1, nhr-14, nhr-45, nhr-5, nhr-85, nhx-4, nkb-3, nrfl-1, oac-46, pat-12, pcp-1, pde-4, pes-7, pgp-3, plc-2, pmp-4, pqn-35, ptr-14, ptr-8,
pxl-1, R05A10.3, R07E3.1, rskn-2, saeg-1, scav-1, sdha-1, sma-5, snf-3, soc-2, spig-11, srap-1, srlf-32, srr-4, syx-2, T01E8.1, T21B6.3, T22F7.4, T23E7.2, T28H11.8, tax-6, tdo-2, tep-1, tpa-1, tps-1,
trak-1, ttr-18, ttr-31, twk-8, tyr-1, tyr-6, ucr-2.1, ucr-2.2, unc-43, unc-49, unc-82, unk-1, vha-11, vha-20, vhp-1, W05B5.1, Y15E3A.4, Y42G9A.3, Y43E12A.2, Y54F10AM.8, Y70G10A.3, ZC190.4, ZK121.2, ZK470.2, zyx-1

Gene set: steroid metabolic process (GO:0008202)
